Organism: Homo sapiens
Source: Harmonizome dataset DISEASES Text-mining Gene-Disease Association Evidence Scores
Set type: disease
Association: gene-disease associations from automated text-mining of biomedical literature
Measurement: association by text-mining

Genes (73):
- WFS1 (wolframin ER transmembrane glycoprotein)
- CISD2 (CDGSH iron sulfur domain 2)
- YOD1 (YOD1 deubiquitinase)
- CRELD2 (CRELD disulfide isomerase 2)
- CDC42EP5 (CDC42 effector protein 5)
- SEMA3D (semaphorin 3D)
- INHBE (inhibin subunit beta E)
- DERL3 (derlin 3)
- GABRA2 (gamma-aminobutyric acid type A receptor subunit alpha2)
- INS (insulin)
- HERPUD1 (homocysteine inducible ER protein with ubiquitin like domain 1)
- GABRG1 (gamma-aminobutyric acid type A receptor subunit gamma1)
- SEMA3E (semaphorin 3E)
- OPA3 (outer mitochondrial membrane lipid metabolism regulator OPA3)
- GABRA4 (gamma-aminobutyric acid type A receptor subunit alpha4)
- RND1 (Rho family GTPase 1)
- POU4F3 (POU class 4 homeobox 3)
- PRICKLE1 (prickle planar cell polarity protein 1)
- DARS2 (aspartyl-tRNA synthetase 2, mitochondrial)
- SEMA3C (semaphorin 3C)
- CRMP1 (collapsin response mediator protein 1)
- USP1 (ubiquitin specific peptidase 1)
- SMURF1 (SMAD specific E3 ubiquitin protein ligase 1)
- NPTX2 (neuronal pentraxin 2)
- LHX4 (LIM homeobox 4)
- SYVN1 (synoviolin 1)
- GABRA1 (gamma-aminobutyric acid type A receptor subunit alpha1)
- AATF (apoptosis antagonizing transcription factor)
- GIMAP5 (GTPase, IMAP family member 5)
- GJB2 (gap junction protein beta 2)
- AVP (arginine vasopressin)
- FNDC3A (fibronectin type III domain containing 3A)
- DRD5 (dopamine receptor D5)
- IGBP1 (immunoglobulin binding protein 1)
- GAD2 (glutamate decarboxylase 2)
- EVC (EvC ciliary complex subunit 1)
- SOX3 (SRY-box transcription factor 3)
- POU4F1 (POU class 4 homeobox 1)
- SCG5 (secretogranin V)
- HESX1 (HESX homeobox 1)
- AQP2 (aquaporin 2)
- SLC19A2 (solute carrier family 19 member 2)
- CDH23 (cadherin related 23)
- RGS4 (regulator of G protein signaling 4)
- EFEMP1 (EGF-like fibulin extracellular matrix protein 1)
- NSD2 (nuclear receptor binding SET domain protein 2)
- ALMS1 (ALMS1 centrosome and basal body associated protein)
- CLCNKB (chloride voltage-gated channel Kb)
- DISC1 (DISC1 scaffold protein)
- KCNJ11 (potassium inwardly rectifying channel subfamily J member 11)
- AK6 (adenylate kinase 6)
- VLDLR (very low density lipoprotein receptor)
- TXNIP (thioredoxin interacting protein)
- HSPA5 (heat shock protein family A (Hsp70) member 5)
- SEMA3A (semaphorin 3A)
- EIF2AK3 (eukaryotic translation initiation factor 2 alpha kinase 3)
- OPA1 (OPA1 mitochondrial dynamin like GTPase)
- ATP2A2 (ATPase sarcoplasmic/endoplasmic reticulum Ca2+ transporting 2)
- LUM (lumican)
- ERN1 (endoplasmic reticulum to nucleus signaling 1)
- IL4R (interleukin 4 receptor)
- ATF6 (activating transcription factor 6)
- CLN3 (CLN3 lysosomal/endosomal transmembrane protein, battenin)
- CFD (complement factor D)
- EIF2S1 (eukaryotic translation initiation factor 2 subunit alpha)
- TWNK (twinkle mtDNA helicase)
- GAD1 (glutamate decarboxylase 1)
- DNAH8 (dynein axonemal heavy chain 8)
- AVPR2 (arginine vasopressin receptor 2)
- SLC26A4 (solute carrier family 26 member 4)
- POLG (DNA polymerase gamma, catalytic subunit)
- NPS (neuropeptide S)
- GJB6 (gap junction protein beta 6)

Gene set: wolfram syndrome
A genetic disease that is characterized by diabetes mellitus, optic atrophy, and deafness as well as various other possible disorders and has_material_basis_in autosomal recessive inheritance of homozygous or compound heterozygous mutation in the gene encoding wolframin (WFS1). (Human Disease Ontology, DOID_10632)
